Organism: Macaca mulatta
Source: Gene Ontology annotations
Aspect: biological process
Evidence codes: IBA biological aspect of ancestor; IEA electronic annotation

Genes annotated directly (1):
- PIK3C3 (phosphatidylinositol 3-kinase catalytic subunit type 3): involved in, IEA; IBA

Genes annotated directly: involved in, IEA (6):
- ACBD5 (acyl-CoA binding domain containing 5)
- SQSTM1 (sequestosome 1)
- PEX5 (peroxisomal biogenesis factor 5)
- PJVK (pejvakin)
- PEX2 (peroxisomal biogenesis factor 2)
- ATM (ATM serine/threonine kinase)

Genes annotated directly: involved in, IBA (7):
ATG2A, ATG2B, PIK3R4, RB1CC1, WDR45B, WIPI1, WIPI2

GO term: pexophagy
The selective autophagy process in which a peroxisome is degraded by macroautophagy.
Identifier: GO:0000425
Synonyms: macropexophagy
Parent terms: is a macroautophagy; is a autophagy of peroxisome
